# autosomal recessive spinocerebellar ataxia 21

Organism: Danio rerio
Source: Alliance of Genome Resources disease annotations
Evidence codes: IEA electronic annotation

An autosomal recessive cerebellar ataxia that has material basis in homozygous or compound heterozygous mutation in the SCYL1 gene on chromosome 11q13.

Associated genes (1):
- scyl1 (SCY1-like, kinase-like 1): implicated via orthology, IEA based on SCYL1 (Hsa)

Identifier: DOID:0111155
Synonyms: acute infantile liver failure-cerebellar ataxia-peripheral sensory motor neuropathy syndrome; autosomal recessive spinocerebellar ataxia 21 with hepatopathy; CALFAN SYNDROME; SCAR21; SCYL1-RELATED CONDITION
Parent terms: is a autosomal recessive cerebellar ataxia
